Gene set: Ovarian Serous Adenocarcinoma
Species: Homo sapiens
Database: Enrichr library GeDiPNet 2023
Set type: genes associated with a disease
Resource: http://gedipnet.bicnirrh.res.in/

Genes (56):
ACOXL, ALK, ATXN2, BABAM1, BRCA2, CAMKV, CDKL5, CDKN2B-AS1, ERN1, FGFR2, FRY, GABRG3, GBA1LP, HAGLR, HAGLROS, HLA-B, HNF1A-AS1, HNF1B, HOXD3, JAK2, KCNH1, KRT8, LAMA3, LINC00824, LINC01111,
LRRK2, MAP2K4, MAP3K4, MARK1, MAST1, MIR4435-2HG, MLLT10, MTX1, MYO3A, NEK10, NEK7, NTRK1, PLEKHM1, PRPSAP1, RAD51B, RAF1, RALY, RSPO1, SH2B3, SKAP1, SLK, SNRK, STK36, TEK, TRIM24,
TRPM7, TRRAP, TTC28, TTN, TUBA1C, USHBP1
